# ZNF165 (zinc finger protein 165)

Organism: Homo sapiens
Source: ChEA3 tissue library, upper GI
Content: genes co-expressed with the factor in samples of this tissue

Co-expressed genes (300):
FDX1P1, AC092638.2, OR5T3, RP11-560B16.5, ADM5, OR2AL1P, RP11-64K7.1, NAT2, MTAPP1, CYP17A1, C2orf66, OFCC1, INVS, IL27, RPL9P3, GOLGA6A, PIGHP1, KCNC1, AK8, PRAP1, FUNDC1, FUT1, RFESD, FOXN4, RPS3AP12,
RPL7P33, CMPK2, ARV1, ABHD14A-ACY1, GUCY2F, ANKRD18A, VAMP4, NIPSNAP3B, RP11-366M4.2, LRRC27, CTD-2666L21.1, RP11-468E2.2, UNC93B6, OR8S1, BEND4, ANKRD26P1, TOM1L1, MYB, IKBKE, CTPS1, SETD9, RP11-401E5.2, WNT2, ZNF563, PGBD1,
RP11-20I20.1, RGS7, FKBPL, ICAM3, ZNF599, PUM2, FAM78B, TASL, SOX1, TMIE, PIERCE2, HAVCR1, TYW1B, FILIP1, POLR3F, RP11-328J14.2, SDCBPP2, COA1, BRS3, C3P1, PPP5C, RP11-482L11.1, DDX20, CTA-313A17.3, FBXO6,
AC013404.1, PAIP2B, NLRP10, RP11-25I15.1, EXOSC3P1, RPRM, ZNF792, ZNF334, CCT2, RP11-1166P10.1, RP11-12M9.3, GAPDHP68, DCAF4L1, RAB11FIP5, AKT1, AC006486.9, RAB20, PPA1, DDX11L2, FOXA1, CNTF, RRP8, SAMTOR, LDHAP2, DCAF13P3,
LMF1, AL513122.1, RP11-428P16.2, POU3F4, KRT7, SLC22A13, RPL7P46, TMEM80, MFSD2A, ACTG1P12, DBNDD1, KRT8, GP1BA, PSMC2, AP1M2, FHP1, AC007041.2, SAXO2, UBASH3A, RP11-460N20.4, REXO2, HAUS6P3, RSL24D1P1, CCR9, ITGA2,
HSPA14, SNX18P14, MCM8, AL772307.1, HMGB3P31, AGPAT2, HADHA, ZNF837, RPL12P9, PCNA, AL022578.1, TMEM97P1, ZNF75BP, ASCL4, GALNT5, RP11-343C2.10, ENPP7P11, BTF3P4, TENM3, AGGF1P3, ETDB, XPO6P1, CLDN20, RP11-452D2.1, TBL1Y,
KLRC4, WDR1, RP11-77K12.7, MFSD2B, DDX43P1, ELK1, TAX1BP3, ST6GALNAC2, RP11-353N4.5, KRT87P, SEC14L2, FBXO4, TMED2, INAVA, TP53TG3C, CLEC12A, TNPO1P2, NUDT22, KRT18, VEGFC, EFHD2, VDAC1, CAP1, IRF5P1, RIC8A,
CYB5R2, WNT6, UGT1A8, NPY4R2, RASSF10, KCNJ11, IL22RA1, BABAM1, SEMA7A, UTP14A, LAMC2, KRT80, UNC93B1, DLD, ACTBL2, ANKRD65, GABRG3, RP11-7G12.1, IRX4, PSMD2, DNAJC5G, RASSF9, SLC7A8, ANKRD36BP1, FRA10AC1,
SUV39H2, KDM6B, SULT1A4, PPP2R1B, CUL4A, RP11-473P24.2, MRPS28, ABTB2, SERPINB7, ANXA3, NDFIP2, GRAP, AGAP4, ACTG1, IFIT2, SERINC2, ATAT1, BRD7P5, TNPO1P3, NPRL2, FGD1, CORO1B, RP11-569G9.7, ARHGDIA, LPAR1,
ANXA2, ECI1, SLC1A4, GPRC5A, PCDHGC4, SLC26A8, UTY, G6PC1, SQSTM1, BAIAP2L1, RP11-81A1.3, ARAF, TOMM34, RP1-130H16.18, TENT4A, DIAPH1, RND1, KLRG2, VARS1, LRRC37A9P, PTGES, FAS, FLII, VCP, HLA-A,
RP11-516A11.1, TNFRSF10B, TRIM16, SYS1, ARF1, RP11-287D1.3, ATAD3A, MED4, MOB4, LDLR, CDCP1, HAUS4, NPPB, CENPB, TIPARP, F11R, AP1S1, SERPINB2, CBR1, OR2I1, C11orf65, HLA-B, TUFT1, ITGA3, FOXN1,
TPD52L2, CTB-88F18.3, PPFIA3, NQO1, PLS3, LRRC8A, PTK2B, TAGLN2, WNT7A, LRATD2, RP11-500M8.7, EYA3, DDB1, CSNK2A1, CTD-2006C1.13, PTGES2, DEMA1, AEN, PPIAP19, TNFRSF21, ZBTB42, TNIP1, LAMP1, RPS4XP17, CAMKMT
